# arylamine N-acetyltransferase activity

Organism: Danio rerio
Source: Gene Ontology annotations
Aspect: molecular function
Evidence codes: IBA biological aspect of ancestor; IEA electronic annotation

Catalysis of the reaction: acetyl-CoA + an arylamine = CoA + an N-acetylarylamine.

Genes annotated directly (4):
- si:rp71-1f1.5 (si:rp71-1f1.5): enables, IEA
- si:dkey-78a14.4 (si:dkey-78a14.4): enables, IEA
- si:rp71-1f1.4 (si:rp71-1f1.4): enables, IEA; IBA
- si:rp71-1f1.6 (si:rp71-1f1.6): enables, IEA; IBA

Identifier: GO:0004060
Parent terms: is a N-acetyltransferase activity
